Organism: Bos taurus
Source: Gene Ontology annotations
Aspect: biological process
Evidence codes: IEA electronic annotation

Genes annotated directly (1):
- ABL1 (ABL proto-oncogene 1, non-receptor tyrosine kinase): involved in, IEA

GO term: protein localization to cytoplasmic microtubule plus-end
A process in which a protein is transported to, or maintained in, a location at a cytoplasmic microtubule plus-end.
Identifier: GO:1904518
Synonyms: protein localisation in cytoplasmic microtubule plus-end; protein localisation to cytoplasmic microtubule plus-end; protein localization in cytoplasmic microtubule plus-end
Parent terms: is a protein localization to microtubule plus-end; is a protein localization to cytoplasmic microtubule
